GO term: chitin metabolic process
Species: Aspergillus nidulans FGSC A4
Database: Gene Ontology annotations
Description: The chemical reactions and pathways involving chitin, a linear polysaccharide consisting of beta-(1->4)-linked N-acetyl-D-glucosamine residues.
Identifier: GO:0006030
Synonyms: beta-1,4-linked N-acetylglucosamine metabolic process; beta-1,4-linked N-acetylglucosamine metabolism; chitin metabolism
Parent terms: is a aminoglycan metabolic process; is a amino sugar metabolic process
Child terms with annotated genes: chitin biosynthetic process (14); chitin catabolic process (8)
Aspect: biological process
Evidence codes: IBA biological aspect of ancestor

Genes annotated directly: involved in, IBA (5):
- ANIA_03914 (protein crhA)
- ANIA_03053 (protein crhD)
- utr2 (chitin transglycosylase crhB)
- ANIA_06948 (protein crhE)
- ANIA_00933 (protein crhC)

Further genes annotated to more specific terms (22):
- agm1 (phosphoacetylglucosamine mutase PCM1)
- ANIA_00221 (glycoside hydrolase family 18 protein)
- ANIA_00299 (glycoside hydrolase family 18 protein)
- ANIA_00799 (uncharacterized protein)
- ANIA_01852 (chitin deacetylase)
- ANIA_04367 (chitin synthase chsF)
- ANIA_05152 (chitin synthase export chaperone)
- ANIA_05161 (uncharacterized protein)
- ANIA_05454 (glycoside hydrolase family 18 protein)
- ANIA_09380 (chitin deacetylase)
- ANIA_11233 (uncharacterized protein)
- bimG
- chiB
- chs3 (putative chitin synthase activator (Chs3))
- chs7
- chsA (chitin synthase class I)
- chsB (chitin synthase class II)
- chsC
- chsD (chitin synthase D)
- csmA
- csmB (protein csmB)
- gfa1 (glutamine--fructose-6-phosphate transaminase (isomerizing) GFA1)
